# nucleate erythrocyte differentiation

Organism: Gallus gallus
Source: Gene Ontology annotations
Aspect: biological process
Evidence codes: IEA electronic annotation

The process in which a myeloid precursor cell acquires specializes features of an erythrocyte with a nucleus, as found in non-mammalian vertebrates such as birds.

Genes annotated directly (1):
- BAP1 (BRCA1 associated protein 1): involved in, IEA

Further genes annotated to more specific terms (1):
- SERPINB10B (serpin peptidase inhibitor, clade B (ovalbumin), member 10 B)

Identifier: GO:0043363
Synonyms: nucleate RBC differentiation; nucleate red blood cell differentiation
Parent terms: is a erythrocyte differentiation
Child terms with annotated genes: nucleate erythrocyte development (1)
